SMCHD1
Homo sapiens, miEAA, NPInter mature

microRNAs (48):
- hsa-miR-103a-2-5p
- hsa-miR-126-3p
- hsa-miR-1298-5p
- hsa-miR-133a-3p
- hsa-miR-133b
- hsa-miR-138-1-3p
- hsa-miR-181b-5p
- hsa-miR-1915-3p
- hsa-miR-1972
- hsa-miR-200a-3p
- hsa-miR-200b-3p
- hsa-miR-2053
- hsa-miR-2115-3p
- hsa-miR-216a-3p
- hsa-miR-224-3p
- hsa-miR-302b-3p
- hsa-miR-302d-3p
- hsa-miR-3074-3p
- hsa-miR-3137
- hsa-miR-3157-5p
- hsa-miR-328-3p
- hsa-miR-335-3p
- hsa-miR-384
- hsa-miR-409-5p
- hsa-miR-4302
- hsa-miR-4316
- hsa-miR-4329
- hsa-miR-486-3p
- hsa-miR-497-3p
- hsa-miR-549a-3p
- hsa-miR-567
- hsa-miR-577
- hsa-miR-590-3p
- hsa-miR-591
- hsa-miR-606
- hsa-miR-622
- hsa-miR-623
- hsa-miR-629-3p
- hsa-miR-649
- hsa-miR-767-3p
- hsa-miR-885-3p
- hsa-miR-888-3p
- hsa-miR-9-3p
- hsa-miR-940
- hsa-miR-942-5p
- hsa-miR-943
- hsa-miR-944
- hsa-miR-98-5p
